# rRNA binding

Organism: Candida dubliniensis CD36
Source: Gene Ontology annotations
Aspect: molecular function
Evidence codes: IEA electronic annotation

Binding to a ribosomal RNA.

Genes annotated directly: enables, IEA (11):
CD36_15950, CD36_25590, CD36_29450, CSI2, IMP4, MRP17, MRPL6, RPF1, RPL25, RPL9B, RPS9B

Further genes annotated to more specific terms (1):
PZF1

Identifier: GO:0019843
Parent terms: is a RNA binding
Child terms with annotated genes: 5S rRNA binding (1)
